# Anterior pituitary insufficiency familial

Organism: Homo sapiens
Source: Enrichr library Rare Diseases GeneRIF Gene Lists
Set type: genes associated with a disease
Resource: https://www.ncbi.nlm.nih.gov/gene/about-generif

Genes (10):
- ACD (ACD shelterin complex subunit and telomerase recruitment factor)
- CDKN1C (cyclin dependent kinase inhibitor 1C)
- FMR1 (fragile X messenger ribonucleoprotein 1)
- GH1 (growth hormone 1)
- GNAS (GNAS complex locus)
- MC2R (melanocortin 2 receptor)
- NOBOX (NOBOX oogenesis homeobox)
- NR0B1 (nuclear receptor subfamily 0 group B member 1)
- POMC (proopiomelanocortin)
- PROP1 (PROP paired-like homeobox 1)
